PD228443
Homo sapiens, Probes & Drugs

Targets (6):
- TGR: biochemical pActivity 4.3
- THRB (thyroid hormone receptor beta): biochemical pActivity 4.0
- KDM4E (lysine demethylase 4E): biochemical pActivity 4.4
- TSHR (thyroid stimulating hormone receptor): biochemical pActivity 4.5
- FFP: biochemical pActivity 4.25
- ALDH1A1 (aldehyde dehydrogenase 1 family member A1): biochemical pActivity 4.55
